Transcription factor: ZNF710 (zinc finger protein 710)
Species: Homo sapiens
Database: ChEA3 tissue library, breast
Content: genes co-expressed with the factor in samples of this tissue

Co-expressed genes (300):
ZBTB7B, PLXNB2, CEP170B, INTS1, PWWP2B, EPHA1, RNF31, WDR24, CAPN15, CAMSAP3, TNRC18, PFKL, ZNF316, CDC42BPG, FBXL19, RAB40C, REPIN1, ZNF646, PTPRF, BRF1, RHBDF1, DGKQ, CABIN1, SEPTIN9, RHOT2,
IDH2, PRSS8, AMDHD2, DGKZ, PRSS22, ZC3H3, CTBP1, RAI1, PKD1, RUSF1, PIGQ, PACS2, CLDN4, NBEAL2, TRAF4, PPIL2, SBNO2, PICK1, SLC5A6, MAP3K11, DDR1, ZNF687, EPS8L1, PKD1P6, SCRIB,
AGRN, ARVCF, MROH1, GAK, ATP13A1, PKP3, CRIP2, PHRF1, ADAM15, NUMA1, RP11-1212A22.1, CASZ1, EVPL, ZNF205, PKD1P1, AKT1, SNAPC4, ZNF609, TBC1D9B, TMEM94, CICP14, FRMD8, EPS8L2, PGAP6, PRR12,
PPP1R16A, KRABD3, OBSL1, MGRN1, PAK4, NHSL3, FASTK, RBBP8NL, KMT2B, CACFD1, TELO2, SPTBN2, TJP3, LZTS2, MTA1, PCNX3, CNKSR1, RABEP2, CLCN7, ARHGEF10L, CUL7, JUP, TEAD3, ATN1, ELMO3,
TSC2, RAB11FIP3, KDF1, TNK2, HIP1R, ARMC5, MAU2, SCAP, GAA, LRCH4, ARHGAP8, TMEM63A, ZNF282, AP1G2, GRK2, FAAP100, TRAPPC14, EPPK1, ZNF865, NCOR2, IGSF9, INPPL1, RP11-274B21.3, ZNF213, FBXO46,
TOM1L2, MTSS2, POLRMT, PPP1R37, LMTK3, PLXNB1, EHMT2, INTS3, ZNF768, ARHGEF16, ZNF467, SLC4A2, ZNF142, SLC12A7, SGSM2, SIRT7, PLEKHA6, MAPK8IP3, TMC6, CCDC88C, ABHD11, LRP3, LAMA5, FZR1, NEURL4,
VPS51, LZTR1, TCF3, PLEKHG3, NAPRT, GRAMD4, ARHGAP27, ZMIZ2, RHPN1, CDAN1, TOP3B, PIM3, BRD1, CAPN10, SLC38A10, TRABD, TMEM259, SPINT1, SIX5, SCAF1, LMF1, SGSM3, PIEZO1, UNC45A, EPHB4,
TMEM150A, LLGL2, PLXNB3, B4GALNT4, DENND4B, ATP13A2, FAAH, FAM157A, FHIP2B, ESRP2, IQCE, HGS, IMPDH1, PIP5K1C, ZNF598, FBRSL1, MROH6, D2HGDH, TUBGCP6, BICDL2, LRRC45, MOGS, SPPL2B, PPP1R26, TRIM11,
ADGRL1, DUSP8, ABCD1, E4F1, SREBF1, DVL1, PI4KB, TECPR1, ZC3H4, ACAP3, GLI4, ARHGEF11, FAM53B, MAFK, SLC25A29, CPSF1, UNC93B1, FCSK, AGAP3, SPATA2L, DOP1B, SGSH, ARFGAP1, BTBD2, AKAP17A,
GPS1, MED25, GGA1, SLC26A1, TAF1C, GOLGB1, UBALD1, MMP15, PSD4, OGFR, DGCR2, ROGDI, ARHGAP39, ZFP41, TP53I11, DRC4, ZFTRAF1, ACTR1B, GORASP1, NECTIN4, ANAPC2, CISH, ZNF628, C1orf159, CIC,
RP11-958N24.1, MEN1, FASN, GPAA1, HSF1, ADCK5, HID1, CSNK1G2, PPP6R2, PROM2, MISP, FBXL14, MLLT6, FLAD1, MAN2C1, SAMD10, ASCC2, TRMT2A, ENGASE, SYMPK, LTBP3, EDC4, ZNF862, ZNF750, SHARPIN,
FBXW5, TBC1D10B, RPUSD1, ZNF692, ZNF777, WBP1, RBCK1, CAPN1, EFS, IDUA, DTNB, HDHD3, SPDEF, FIZ1, PLEKHH3, GRAMD1A, ATP2A3, CFAP410, MIB2, DHX34, CERS4, TRPM4, AP1B1, RTEL1-TNFRSF6B, CHD4
